Organism: Homo sapiens
Source: GenCC gene-disease validity submissions

Genes (1):
- FNIP1 (folliculin interacting protein 1): definitive (autosomal recessive, ClinGen) PMID:17028174 PMID:22608497; supportive (autosomal recessive, Orphanet) PMID:32905580

Disease: FNIP1-associated syndrome
Identifier: MONDO:0100432
